Organism: Homo sapiens
Source: Enrichr library PFOCR Pathways 2023
Set type: genes read from a pathway figure of a published paper
Resource: https://pfocr.wikipathways.org/

Genes (16):
- ABCG2 (ATP binding cassette subfamily G member 2 (JR blood group))
- ADAM17 (ADAM metallopeptidase domain 17)
- APC (APC regulator of Wnt signaling pathway)
- CDX2 (caudal type homeobox 2)
- EGFR (epidermal growth factor receptor)
- EPCAM (epithelial cell adhesion molecule)
- FHL2 (four and a half LIM domains 2)
- GATA6 (GATA binding protein 6)
- GSK3B (glycogen synthase kinase 3 beta)
- IL6R (interleukin 6 receptor)
- LEF1 (lymphoid enhancer binding factor 1)
- NLK (nemo like kinase)
- PSEN2 (presenilin 2)
- PTEN (phosphatase and tensin homolog)
- STAT3 (signal transducer and activator of transcription 3)
- WIF1 (Wnt inhibitory factor 1)

Gene list: PMC3409471 F2
Study: PMC3409471
